NFYB (nuclear transcription factor Y subunit beta)
Homo sapiens, ChEA3, Enrichr query co-occurrence library

Content: the 300 genes that most often appear with the factor in gene lists submitted for enrichment analysis

Co-occurring genes (299):
NCOA3, BHLHE40, EGR1, POLR1B, LRIG1, AURKB, FOS, MYC, JUN, STAT1, CTDSP2, PDPK1, HMGB2, CREB1, HOOK2, HNRNPU, ID2, HMGB1, DEK, TRAF3, CELSR1, NAP1L1, MRPS12, NR3C1, TOP2A,
PRNP, CDK1, MRPS7, RRM2, POLR1G, SGK1, FOXO3, TMPO, HIF1A, SMAD3, KLF4, DUSP6, TFRC, JUNB, PXDN, CKS2, SP1, DDIT4, DDR2, CEBPB, DUSP12, KLF6, TCF7L2, EPRS1, PIK3R1,
GNPDA1, BCL6, SRSF3, STAT3, NOP58, ECT2, TXNIP, PITRM1, NASP, EFNA2, IVNS1ABP, HSP90AA1, CHEK2, CCND1, BCLAF1, RAN, CDKN1A, BTG2, NPM1, RAD21, DLEC1, MCM6, PCNA, SUB1, KPNA2,
SRSF10, PKN1, SP3, ANP32E, BIRC5, ZFP36L1, HSPA8, STMN1, ATF4, SLC38A2, TCF12, MCM3, USP1, MXI1, XPO1, NUCKS1, PIGU, EZH2, YY1, ITM2C, MAD2L1, NFYA, VRK1, HOOK1, CLIC4,
LMNB1, CITED2, IRF1, SRSF7, NFIB, LBR, ID3, MCL1, FKBP5, ATF3, SLC2A1, BRCA1, NFE2L2, ETS2, SLC25A21, MSH6, FANCA, TFAM, CCNA2, HNRNPD, MTHFD2, IRS2, LONP1, PSIP1, CBX3,
CCNB1, MSH2, PHLDA1, TGIF1, TBL1XR1, BTG1, POLR2D, ATP1B1, JUND, HDAC2, MAX, GDNF, MATR3, PARP1, E2F1, GATD3, DNPEP, INSIG1, VEGFA, PSAT1, MLF2, GADD45A, MAT2A, TPM1, CHD6,
SRSF6, HSPH1, SOX4, KIF11, ETS1, ARID5B, AZIN1, FEM1C, SRSF1, NFKBIA, KLF9, IPO5, BRIP1, SMC3, DUT, GMNN, CCN2, MCM7, WEE1, SMAD2, GLUL, ATP2B1, MEF2C, NFIA, WSB1,
PTP4A3, SET, MBNL1, SRSF2, YWHAZ, HHAT, XBP1P1, DHX15, DPYSL2, TSC22D1, NR4A1, CCND2, TFDP1, HMGCS1, COLEC11, CISD2, SIN3A, UBE2T, SOCS2, MDM2, RHOB, LDHA, E2F3, TCF7L1, GTPBP4,
NFIL3, NUCLEOLIN, TEAD1, CCNG1, NRIP1, FLNB, DDX21, ZEB1, CTCF, CDC6, ZWINT, SREBF1, SMC4, CBX5, PBX1, SMARCA5, SIRT1, TXNRD1, PRIM1, RGS2, FABP5P1, MTF2, UBA2, RTN4, SUZ12,
ACTB, RB1, PTEN, POU2F1, SMC2, RSL24D1, RFC4, CACYBP, NFKB1, CD9, CBFB, GADD45G, DNMT1, SNRPD2, MYBL2, RBPJ, CDC7, GNL3, CENPF, HECA, HNRNPA2B1, TOB1, ZNF148, MEIS2, EIF4E,
ZFHX3, FN1, PTP4A1, CDK6, AKAP12, AMD1, ARF4, HNRNPK, MCM4, PDCD4, SERBP1, NR2F2, PRC1, DDIT3, BCAT1, ARRDC3, PTMA, AURKA, PRKCSH, MYH9, RFC3, ASNS, SYNCRIP, HAT1, FOSL2,
IL6ST, KLF10, TUBB2A, MELTF, KLF13, EED, EIF5, NFYC, YBX1, HIVEP2, RUNX1, TRA2B, SMARCC1, H2AX, BCL11A, SMAD4, BARD1, CSE1L, UGCG, HMGA1, H2AZ1, ATM, HSPA4, LUC7L3
